Organism: Caenorhabditis elegans
Source: WormEnrichr library Anatomic Associations WormBase 2018
Set type: genes associated with an anatomical structure

Genes (71):
- aff-1 (Cell fusion protein aff-1)
- alx-1 (Apoptosis-linked gene 2-interacting protein X 1)
- baz-2 (Bromodomain adjacent to zinc finger domain protein 2)
- best-13 (Bestrophin homolog 13)
- cdf-1 (Cation diffusion facilitator family protein 1;Zinc transporter 1)
- cdh-3 (Cadherin-3)
- cdt-1 (CDT1 Geminin-binding domain-containing protein)
- cht-3 (Chitinase-like protein C25A8.4)
- clh-1 (CBS domain-containing protein)
- cog-1 (Homeobox domain-containing protein)
- csk-1 (Serine-threonine/tyrosine-protein kinase catalytic domain-containing protein;Tyrosine-protein kinase csk-1)
- dab-1 (PID domain-containing protein)
- daf-12 (Nuclear hormone receptor HR3;Nuclear hormone receptor family member daf-12)
- dhs-31 (C-factor)
- dpy-31 (Zinc metalloproteinase dpy-31)
- dre-1 (F-box domain-containing protein;F-box protein dre-1)
- egl-17 (uncharacterized protein)
- egl-18 (Putative transcription factor egl-18)
- egl-26 (Egg-laying defective protein 26)
- egl-38 (Paired box protein 5 homolog)
- eor-1 (C2H2-type domain-containing protein;Zinc finger protein)
- eor-2 (EOR-2)
- evl-20 (ADP-ribosylation factor-like protein 2)
- fos-1 (Transcription factor fos-1)
- gpb-1 (Guanine nucleotide-binding protein subunit beta-1;WD_REPEATS_REGION domain-containing protein)
- grd-5 (Ground-like domain-containing protein)
- grl-15 (Ground-like domain-containing protein)
- hda-1 (Histone deacetylase 1)
- ins-4 (putative insulin-like peptide beta-type 1)
- ins-7 (Insulin-like peptide 7;putative insulin-like peptide beta-type 4)
- itr-1 (Inositol 1,4,5-trisphosphate receptor itr-1)
- let-413 (PDZ domain-containing protein;Protein Scribble homolog let-413)
- let-60 (Ras protein let-60)
- lin-11 (Protein lin-11)
- lin-12 (lin-12/Notch intracellular domain)
- lin-25 (Protein lin-25)
- lin-36 (Protein lin-36)
- mab-20 (Semaphorin-2A)
- magu-4 (PDZ domain-containing protein)
- mig-2 (Ras-related C3 botulinum toxin substrate 1;Signal recognition particle protein)
- mrp-1 (ABC-type glutathione-S-conjugate transporter)
- nas-37 (Zinc metalloproteinase nas-37)
- nck-1 (NCK (Non-Catalytic region of tyrosine Kinase) adaptor protein family)
- nhr-67 (Nuclear hormone receptor family member nhr-67)
- nid-1 (Nidogen)
- par-3 (PDZ domain-containing protein;Partitioning defective protein 3)
- pat-3 (Integrin beta pat-3)
- pax-2 (Paired box protein 2 homolog)
- pdfr-1 (Calcitonin receptor-like protein 1)
- pepm-1 (Aminopeptidase N-like N-terminal domain-containing protein)
- plx-1 (Sema domain-containing protein)
- pop-1 (Protein pop-1)
- rcan-1 (Calcipressin-like protein)
- rfl-1 (NEDD8-activating enzyme E1 catalytic subunit)
- sax-7 (Fibronectin type-III domain-containing protein;Neuroglian)
- sca-1 (Calcium-transporting ATPase)
- sel-2 (Putative neurobeachin homolog)
- smp-1 (Sema domain-containing protein;Semaphorin-1A)
- sqv-1 (UDP-glucuronate decarboxylase)
- sqv-4 (UDP-glucose 6-dehydrogenase)
- sqv-7 (UDP-sugar transporter sqv-7)
- src-1 (Tyrosine protein-kinase src-1)
- sur-2 (Mediator of RNA polymerase II transcription subunit 23)
- unc-32 (V-type proton ATPase 116 kDa subunit a 1)
- unc-53 (Adapter protein unc-53;Calponin-homology (CH) domain-containing protein)
- unc-73 (CRAL-TRIO domain-containing protein;DH domain-containing protein;Rho guanine nucleotide exchange factor 26;Triple functional domain protein)
- vab-19 (ANK_REP_REGION domain-containing protein)
- vab-23 (C4H2-type domain-containing protein)
- vang-1 (Vang-like protein)
- W05B10.4 (Ras-associating domain-containing protein)
- zmp-1 (Matrix metalloproteinase-A)

Gene set: vulD(WBbt:0006766)
